KHSRP (KH-type splicing regulatory protein)
Homo sapiens, RegNetwork

Targets (6):
- EXOSC2 (exosome component 2)
- A1CF (APOBEC1 complementation factor)
- PARN (poly(A)-specific ribonuclease)
- BACE1 (beta-secretase 1)
- EXOSC3 (exosome component 3)
- RPL3 (ribosomal protein L3)
